# nhr-2 (Nuclear hormone receptor family member nhr-2)

Organism: Caenorhabditis elegans
Source: TFLink, small- and large-scale evidence

Targets (263):
lam-3, dhhc-10, cox-5B, ntl-2.1, ile-2, cht-1, cdc-6, egl-44, klp-18, tba-1, ufbp-1, rgs-9, pqn-87, his-1, ubr-4, jac-1, plk-2, scpl-3, ten-1, nhr-23, pdi-6, mff-1, axl-1, sec-16A.1, mog-3,
lag-2, unc-112, his-3, nhr-94, clsp-1, sqd-1, ceh-16, sax-1, ipmk-1, fkb-7, sel-2, imp-2, ver-3, lin-36, adah-1, vps-32.1, eyg-1, tsp-13, farl-11, syf-2, ears-2, obr-4, sul-1, dcp-66, spe-39,
rpl-5, fbxb-56, lin-42, zfp-1, rpl-37A, glit-1, nfx-1, myrf-1, cutl-25, rpl-18A, set-21, srj-9, hlh-16, tag-196, ceh-40, fbxc-51, bud-31, txt-2, mnk-1, pigl-1, vab-8, tag-18, lit-1, lgl-1, ceh-39,
egg-5, timm-23, ced-8, plrg-1, egl-27, best-20, unc-84, wdr-46, tent-5, lact-4, cup-2, fahd-1, icd-1, set-16, hsr-9, act-4, rig-1, ces-2, cogc-2, clec-196, tsp-21, kbp-4, rps-20, cyk-3, nhr-35,
his-2, zip-2, egl-46, rnst-2, rps-19, hch-1, atp-1, mtss-1, mom-5, ins-24, fzr-1, wapl-1, nhr-152, mdl-1, eef-2, pdhk-2, lido-7, hmp-1, lipl-7, ces-1, ubc-3, apx-1, acin-1, igcm-4, fmi-1,
pkc-3, mct-6, mrpl-44, dsh-2, apm-3, mat-1, egl-30, fbxb-70, dpy-27, cki-2, nhr-32, npp-10, pqn-21, tlp-1, rpl-11.2, ekl-4, nhr-91, cyn-5, rab-6.2, mcrs-1, rpl-3, inx-2, iff-2, ssb-1, kin-34,
cox-6B, nhl-2, cdf-1, clp-10, srh-2, pdi-1, atz-1, serp-1.1, tub-2, drr-2, amx-1, vang-1, pac-1, trap-2, cdk-2, rpl-35A, piki-1, enpl-1, spn-4, rab-18, mrck-1, jmjd-3.2, rpl-35, selt-1.1, tir-1,
wwp-1, rad-51, vab-10, pqn-42, cyc-2.1, tba-2, eef-1A.1, par-2, thk-1, sms-2, sucl-1, rpn-3, cki-1, trt-1, cav-1, dip-2, aat-3, hyls-1, prp-31, hsp-110, srt-63, prkl-1, spcs-3, rps-13, tasp-1,
eef-1G, ret-1, cdc-25.2, tag-340, pvf-1, fbxc-36, ztf-11, unc-73, efl-3, mrpl-49, cdc-48.1, hsp-60, htz-1, pfk-1.1, slcr-46.3, let-4, rpl-28, col-38, sym-4, rsd-3, dnj-14, rpl-15, arrd-1, ceh-53, aakg-1,
bag-1, cutl-2, crn-4, pal-1, mca-1, ctf-4, hxk-3, eor-2, syd-2, alg-5, igcm-3, his-4, sto-1, lect-2, cya-1, ajm-1, ceh-27, nstp-5, unc-5, tag-353, usp-39, clec-266, tbx-7, nhr-2, dex-1,
ceh-20, str-81, par-3, fust-1, fkh-7, flcn-1, rgs-7, cye-1, cgef-1, rpl-7A, ddr-2, mig-22, hpo-9
